Organism: Homo sapiens
Source: miEAA, NPInter mature

microRNAs (105):
hsa-miR-100-3p hsa-miR-101-3p hsa-miR-103a-2-5p hsa-miR-105-3p hsa-miR-10a-3p hsa-miR-10b-3p hsa-miR-1185-5p hsa-miR-1208 hsa-miR-1224-3p hsa-miR-1233-3p hsa-miR-125a-3p hsa-miR-1260a hsa-miR-1260b hsa-miR-1275 hsa-miR-1279 hsa-miR-1285-3p hsa-miR-132-3p hsa-miR-1323 hsa-miR-137-3p hsa-miR-142-3p hsa-miR-146a-3p hsa-miR-146b-3p hsa-miR-153-3p hsa-miR-154-3p hsa-miR-155-3p
hsa-miR-15b-5p hsa-miR-16-1-3p hsa-miR-195-3p hsa-miR-205-3p hsa-miR-2116-3p hsa-miR-212-5p hsa-miR-217-5p hsa-miR-218-1-3p hsa-miR-218-2-3p hsa-miR-224-3p hsa-miR-25-3p hsa-miR-297 hsa-miR-3121-3p hsa-miR-3128 hsa-miR-3129-5p hsa-miR-3138 hsa-miR-3152-3p hsa-miR-3153 hsa-miR-3163 hsa-miR-3167 hsa-miR-3190-5p hsa-miR-32-3p hsa-miR-328-3p hsa-miR-331-3p hsa-miR-33a-3p
hsa-miR-340-3p hsa-miR-363-3p hsa-miR-367-3p hsa-miR-382-3p hsa-miR-421 hsa-miR-424-5p hsa-miR-4251 hsa-miR-4272 hsa-miR-4284 hsa-miR-4286 hsa-miR-4290 hsa-miR-4307 hsa-miR-4316 hsa-miR-4330 hsa-miR-4458 hsa-miR-448 hsa-miR-4500 hsa-miR-452-3p hsa-miR-466 hsa-miR-483-3p hsa-miR-485-3p hsa-miR-487a-3p hsa-miR-488-3p hsa-miR-493-3p hsa-miR-495-3p
hsa-miR-497-3p hsa-miR-499a-3p hsa-miR-503-3p hsa-miR-526b-3p hsa-miR-532-3p hsa-miR-541-3p hsa-miR-545-3p hsa-miR-548c-3p hsa-miR-548l hsa-miR-548n hsa-miR-548t-5p hsa-miR-548x-3p hsa-miR-551b-3p hsa-miR-556-3p hsa-miR-567 hsa-miR-577 hsa-miR-584-5p hsa-miR-612 hsa-miR-616-3p hsa-miR-625-3p hsa-miR-659-3p hsa-miR-665 hsa-miR-759 hsa-miR-873-5p hsa-miR-875-3p
hsa-miR-876-3p hsa-miR-92a-1-5p hsa-miR-92b-3p hsa-miR-99a-3p hsa-miR-99b-3p

microRNA set: CLDN11
